Therapeutic Target Database, literature-reported target

Drugs by highest clinical status
Investigative: peptide 18 (inhibitor); furin inhibitor peptide (inhibitor)

Function: Serine endoprotease that processes various proproteins by cleavage at paired basic amino acids, recognizing the RXXX[KR]R consensus motif. Likely functions in the constitutive secretory pathway.
EC number: EC 3.4.21.-
Synonyms: Subtilisin/kexin-like protease PC7; SPC7; Proprotein convertase 8; Proprotein convertase 7; Prohormone convertase 7; PC8; PC7; Lymphoma proprotein convertase; LPC
Gene: PCSK7
Target: Proprotein convertase subtilisin/kexin type 7 (PCSK7)
